pharyngitis
Homo sapiens, Harmonizome dataset DISEASES Text-mining Gene-Disease Association Evidence Scores

An upper respiratory tract disease involving inflammation of the throat or pharynx resulting from bacterial, viral, fungal infections or irritants like pollutants or chemical substances and smoking. The infection is often referred to as sore throat. The symptoms include pain during swallowing, enlarged tonsils coated with a white discharge, runny nose, cough and slight fever. (Human Disease Ontology, DOID_2275)

Set type: disease
Association: gene-disease associations from automated text-mining of biomedical literature
Measurement: association by text-mining

Genes (113):
- SPEG (striated muscle enriched protein kinase)
- KSR1 (kinase suppressor of ras 1)
- FAP (fibroblast activation protein alpha)
- SUCLG2 (succinate-CoA ligase GDP-forming subunit beta)
- PDE12 (phosphodiesterase 12)
- MVK (mevalonate kinase)
- ZKSCAN5 (zinc finger with KRAB and SCAN domains 5)
- HSF4 (heat shock transcription factor 4)
- HSD17B8 (hydroxysteroid 17-beta dehydrogenase 8)
- CRP (C-reactive protein)
- C5AR1 (complement C5a receptor 1)
- MEFV (MEFV innate immunity regulator, pyrin)
- ATP12A (ATPase H+/K+ transporting non-gastric alpha2 subunit)
- ATP4A (ATPase H+/K+ transporting subunit alpha)
- TNFRSF1A (TNF receptor superfamily member 1A)
- GAP43 (growth associated protein 43)
- PLEK2 (pleckstrin 2)
- LCTL (lactase like)
- STATH (statherin)
- CAND1 (cullin associated and neddylation dissociated 1)
- IL1RN (interleukin 1 receptor antagonist)
- C1orf167 (chromosome 1 open reading frame 167)
- CD4 (CD4 molecule)
- CD79A (CD79a molecule)
- SUMF2 (sulfatase modifying factor 2)
- AMY1B (amylase alpha 1B)
- AMY1A (amylase alpha 1A)
- AMY1C (amylase alpha 1C)
- CDKN2A (cyclin dependent kinase inhibitor 2A)
- MID2 (midline 2)
- CDR2 (cerebellar degeneration related protein 2)
- DMBT1 (deleted in malignant brain tumors 1)
- NRN1 (neuritin 1)
- STPG1 (sperm tail PG-rich repeat containing 1)
- ASPA (aspartoacylase)
- NLRP3 (NLR family pyrin domain containing 3)
- SPAG7 (sperm associated antigen 7)
- TARBP2 (TARBP2 subunit of RISC loading complex)
- CXCL10 (C-X-C motif chemokine ligand 10)
- DNASE1 (deoxyribonuclease 1)
- IL18RAP (interleukin 18 receptor accessory protein)
- DPEP1 (dipeptidase 1)
- C1QB (complement C1q B chain)
- CA10 (carbonic anhydrase 10 (inactive))
- RBP2 (retinol binding protein 2)
- HES4 (hes family bHLH transcription factor 4)
- CXCL9 (C-X-C motif chemokine ligand 9)
- NLRP12 (NLR family pyrin domain containing 12)
- LGALS8 (galectin 8)
- SMTNL1 (smoothelin like 1)
- SHF (Src homology 2 domain containing F)
- TRPS1 (transcriptional repressor GATA binding 1)
- CREBBP (CREB binding lysine acetyltransferase)
- CD248 (CD248 molecule)
- KCNK2 (potassium two pore domain channel subfamily K member 2)
- THEM5 (thioesterase superfamily member 5)
- IGLV3-10 (immunoglobulin lambda variable 3-10)
- ACRV1 (acrosomal vesicle protein 1)
- TLR2 (toll like receptor 2)
- TUB (TUB bipartite transcription factor)
- CD58 (CD58 molecule)
- PDIA3 (protein disulfide isomerase family A member 3)
- MAD2L2 (mitotic arrest deficient 2 like 2)
- ESCO2 (establishment of sister chromatid cohesion N-acetyltransferase 2)
- AIM2 (absent in melanoma 2)
- TNF (tumor necrosis factor)
- PLOD1 (procollagen-lysine,2-oxoglutarate 5-dioxygenase 1)
- CD19 (CD19 molecule)
- TLR4 (toll like receptor 4)
- PER2 (period circadian regulator 2)
- DSPP (dentin sialophosphoprotein)
- GYPA (glycophorin A (MNS blood group))
- IMMT (inner membrane mitochondrial protein)
- JMJD6 (jumonji domain containing 6, arginine demethylase and lysine hydroxylase)
- BIN1 (bridging integrator 1)
- UBA52 (ubiquitin A-52 residue ribosomal protein fusion product 1)
- TPM1 (tropomyosin 1)
- CAMP (cathelicidin antimicrobial peptide)
- SERPING1 (serpin family G member 1)
- SIX3 (SIX homeobox 3)
- PIN1 (peptidylprolyl cis/trans isomerase, NIMA-interacting 1)
- ALB (albumin)
- CD22 (CD22 molecule)
- CD8B (CD8 subunit beta)
- WARS1 (tryptophanyl-tRNA synthetase 1)
- PER1 (period circadian regulator 1)
- MMP8 (matrix metallopeptidase 8)
- NT5C (5', 3'-nucleotidase, cytosolic)
- GOT1 (glutamic-oxaloacetic transaminase 1)
- PLG (plasminogen)
- PKN1 (protein kinase N1)
- WEE1 (WEE1 G2 checkpoint kinase)
- SERPINC1 (serpin family C member 1)
- HSPA5 (heat shock protein family A (Hsp70) member 5)
- COLQ (collagen like tail subunit of asymmetric acetylcholinesterase)
- TRAF3 (TNF receptor associated factor 3)
- FTH1 (ferritin heavy chain 1)
- FTL (ferritin light chain)
- S100A12 (S100 calcium binding protein A12)
- CXCL8 (C-X-C motif chemokine ligand 8)
- GOT2 (glutamic-oxaloacetic transaminase 2)
- PRG4 (proteoglycan 4)
- F3 (coagulation factor III, tissue factor)
- LCK (LCK proto-oncogene, Src family tyrosine kinase)
- GGT2P (gamma-glutamyltransferase 2, pseudogene)
- GGT1 (gamma-glutamyltransferase 1)
- PIGA (phosphatidylinositol glycan anchor biosynthesis class A)
- CAT (catalase)
- P4HB (prolyl 4-hydroxylase subunit beta)
- SH2D1A (SH2 domain containing 1A)
- RICTOR (RPTOR independent companion of MTOR complex 2)
- TNFRSF18 (TNF receptor superfamily member 18)
- FN1 (fibronectin 1)
